GO term: adenylate cyclase-inhibiting G protein-coupled acetylcholine receptor signaling pathway
Species: Mus musculus
Database: Gene Ontology annotations
Description: An adenylate cyclase-inhibiting G protein-coupled receptor signaling pathway initiated by acetylcholine binding to its receptor, and ending with the regulation of a downstream cellular process.
Identifier: GO:0007197
Synonyms: muscarinic acetylcholine receptor, adenylate cyclase inhibiting pathway; muscarinic acetylcholine receptor, adenylyl cyclase inhibiting pathway
Parent terms: is a adenylate cyclase-inhibiting G protein-coupled receptor signaling pathway; is a G protein-coupled acetylcholine receptor signaling pathway
Aspect: biological process
Evidence codes: IBA biological aspect of ancestor; IDA direct assay; IEA electronic annotation; ISO sequence orthology; ISS sequence or structural similarity

Genes annotated directly (3):
- Chrm2 (cholinergic receptor, muscarinic 2, cardiac): involved in, ISS; IBA; IEA; ISO
- Chrm4 (cholinergic receptor, muscarinic 4): acts upstream of or within, IDA PMID:7916637 | involved in, IBA
- Oprm1 (opioid receptor, mu 1): involved in, ISS

Genes annotated directly: involved in, IBA (5):
- Chrm5 (cholinergic receptor, muscarinic 5)
- Chrm3 (cholinergic receptor, muscarinic 3, cardiac)
- Chrm1 (cholinergic receptor, muscarinic 1, CNS)
- Hrh4 (histamine receptor H4)
- Hrh3 (histamine receptor H3)
